Organism: Homo sapiens
Source: Harmonizome dataset DISEASES Text-mining Gene-Disease Association Evidence Scores
Set type: disease
Association: gene-disease associations from automated text-mining of biomedical literature
Measurement: association by text-mining

Genes (8):
- MDM2 (MDM2 proto-oncogene)
- FUS (FUS DNA/RNA binding protein)
- MB (myoglobin)
- LYZ (lysozyme)
- F8 (coagulation factor VIII)
- TP53 (tumor protein p53)
- MPO (myeloperoxidase)
- CD34 (CD34 molecule)

Gene set: sclerosing liposarcoma
